# Hemiparesis

Organism: Homo sapiens
Source: Enrichr library DisGeNET
Set type: genes associated with a disease
Resource: https://www.disgenet.org

Genes (60):
- ADA2 (adenosine deaminase 2)
- ATP1A2 (ATPase Na+/K+ transporting subunit alpha 2)
- ATP1A3 (ATPase Na+/K+ transporting subunit alpha 3)
- BCHE (butyrylcholinesterase)
- BDNF (brain derived neurotrophic factor)
- C4A (complement C4A (Chido/Rodgers blood group))
- CACNA1A (calcium voltage-gated channel subunit alpha1 A)
- CCR1 (C-C motif chemokine receptor 1)
- COL3A1 (collagen type III alpha 1 chain)
- COL4A1 (collagen type IV alpha 1 chain)
- CYP26C1 (cytochrome P450 family 26 subfamily C member 1)
- ENG (endoglin)
- ERAP1 (endoplasmic reticulum aminopeptidase 1)
- FAS (Fas cell surface death receptor)
- GALC (galactosylceramidase)
- GBE1 (1,4-alpha-glucan branching enzyme 1)
- HLA-B (major histocompatibility complex, class I, B)
- IL10 (interleukin 10)
- IL12A (interleukin 12A)
- IL12A-AS1 (IL12A antisense RNA 1)
- IL23R (interleukin 23 receptor)
- KLRC4 (killer cell lectin like receptor C4)
- MEFV (MEFV innate immunity regulator, pyrin)
- MMP9 (matrix metallopeptidase 9)
- MT-CO1 (mitochondrially encoded cytochrome c oxidase I)
- MT-CO2 (mitochondrially encoded cytochrome c oxidase II)
- MT-CO3 (mitochondrially encoded cytochrome c oxidase III)
- MT-CYB (mitochondrially encoded cytochrome b)
- MT-ND1 (mitochondrially encoded NADH dehydrogenase 1)
- MT-ND5 (mitochondrially encoded NADH dehydrogenase 5)
- MT-ND6 (mitochondrially encoded NADH dehydrogenase 6)
- MT-TC (mitochondrially encoded tRNA cysteine)
- MT-TF (mitochondrially encoded tRNA phenylalanine)
- MT-TK (mitochondrially encoded tRNA lysine)
- MT-TL1 (mitochondrially encoded tRNA leucine 1 (UUA/G))
- MT-TQ (mitochondrially encoded tRNA glutamine)
- MT-TS1 (mitochondrially encoded tRNA serine 1 (UCN))
- MT-TS2 (mitochondrially encoded tRNA serine 2 (AGU/C))
- MT-TV (mitochondrially encoded tRNA valine)
- MT-TW (mitochondrially encoded tRNA tryptophan)
- MTOR (mechanistic target of rapamycin kinase)
- NID1 (nidogen 1)
- NOTCH3 (notch receptor 3)
- PLAT (plasminogen activator, tissue type)
- PNPLA8 (patatin like domain 8, phospholipase A2)
- PRNP (prion protein (Kanno blood group))
- SCN1A (sodium voltage-gated channel alpha subunit 1)
- SLC1A3 (solute carrier family 1 member 3)
- SLC2A1 (solute carrier family 2 member 1)
- STAT4 (signal transducer and activator of transcription 4)
- TGFBR3 (transforming growth factor beta receptor 3)
- TLR4 (toll like receptor 4)
- TPP2 (tripeptidyl peptidase 2)
- TREX1 (three prime repair exonuclease 1)
- TSC1 (TSC complex subunit 1)
- TSC2 (TSC complex subunit 2)
- TTR (transthyretin)
- TUBB2B (tubulin beta 2B class IIb)
- UBAC2 (UBA domain containing 2)
- WDR62 (WD repeat domain 62)
